Gene set: tumorinduced
Species: Homo sapiens
Database: Harmonizome dataset GeneRIF Biological Term Annotations
Set type: biological term
Association: gene-biological term associations from literature-supported statements describing functions of genes
Measurement: association by literature curation

Genes (25):
- CLEC2A (C-type lectin domain family 2 member A)
- SPP1 (secreted phosphoprotein 1)
- TBK1 (TANK binding kinase 1)
- IFNG (interferon gamma)
- IRF8 (interferon regulatory factor 8)
- MMP9 (matrix metallopeptidase 9)
- NOTCH1 (notch receptor 1)
- NES (nestin)
- TNFSF11 (TNF superfamily member 11)
- KDR (kinase insert domain receptor)
- PDPN (podoplanin)
- VEGFC (vascular endothelial growth factor C)
- HIF1A (hypoxia inducible factor 1 subunit alpha)
- ITGA9 (integrin subunit alpha 9)
- CD8A (CD8 subunit alpha)
- TAGLN2 (transgelin 2)
- TAGLN (transgelin)
- BSG (basigin (Ok blood group))
- VEGFD (vascular endothelial growth factor D)
- CCR4 (C-C motif chemokine receptor 4)
- FN1 (fibronectin 1)
- TGFB1 (transforming growth factor beta 1)
- CTAG1B (cancer/testis antigen 1B)
- IL17A (interleukin 17A)
- TNFRSF11A (TNF receptor superfamily member 11a)
